GO term: posterior lateral line development
Species: Danio rerio
Database: Gene Ontology annotations
Description: The process whose specific outcome is the progression of the posterior lateral line over time, from its formation to the mature structure. The posterior lateral line consists of small sensory patches (neuromasts) located superficially on the skin or just under the skin in fluid-filled canals on the body and trunk of all fishes and most amphibians. The posterior lateral line develops from cranial ectodermal placodes situated behind the ear.
Identifier: GO:0048916
Synonyms: PLL development
Parent terms: is a lateral line development; part of posterior lateral line system development
Child terms with annotated genes: posterior lateral line neuromast development (24); posterior lateral line neuromast primordium migration (17)
Aspect: biological process
Evidence codes: IGI genetic interaction; IMP mutant phenotype

Genes annotated directly (15):
- lpar2b (lysophosphatidic acid receptor 2b): acts upstream of or within, IMP PMID:29479307
- hmx3a (H6 family homeobox 3a): acts upstream of or within, IGI with ZFIN:ZDB-MRPHLNO-100602-1, ZFIN:ZDB-MRPHLNO-100602-2 PMID:20043901
- fgfr1a (fibroblast growth factor receptor 1a): acts upstream of or within, IMP PMID:19000839
- kif15 (kinesin family member 15): acts upstream of or within, IMP PMID:35370541
- cd9b (CD9 molecule b): acts upstream of or within, IMP PMID:21144052
- hmx2 (H6 family homeobox 2): acts upstream of or within, IGI with ZFIN:ZDB-MRPHLNO-100602-1, ZFIN:ZDB-MRPHLNO-100602-2 PMID:20043901
- smpx (small muscle protein X-linked): acts upstream of or within, IMP PMID:38570547
- hdac3 (histone deacetylase 3): acts upstream of or within, IMP PMID:26395281
- yap1 (Yes1 associated transcriptional regulator): acts upstream of or within, IMP PMID:24598795
- mib1 (MIB E3 ubiquitin protein ligase 1): acts upstream of or within, IMP PMID:9007241
- cgnb (cingulin b): acts upstream of or within, IMP PMID:35600071
- tnfrsf19 (tumor necrosis factor receptor superfamily, member 19): acts upstream of or within, IMP PMID:24466042
- lef1 (lymphoid enhancer binding factor 1): acts upstream of or within, IMP PMID:21862556; IMP PMID:21862557
- adarb1a (adenosine deaminase RNA specific B1a): acts upstream of or within, IMP PMID:24818983
- f11r.1 (F11 receptor, tandem duplicate 1): acts upstream of or within, IMP PMID:21144052

Further genes annotated to more specific terms (34):
abhd12, ackr3a, anos1a, anos1b, apc, atoh1a, atp2b1a, epcam, esr1, ext2, fgf3, gnb1a, gpr156, hcn1, hoxb8a, insm1a, irx4a, itchb, lbx2, llgl1, llgl2, lrp5, neurod1, phf8, rspo3,
s1pr2, shroom3, shtn1, shtn3, slc12a5b, smad5, src, stat3, tmem132e
